microRNA: gga-miR-1388b-5p
Species: Gallus gallus
Database: miRDB v6.0
Method: targets predicted by MirTarget, scored from 50 to 100; a score above 80 is most likely real

Predicted targets, score 80 to 90 (8):
- DLGAP4 (DLG associated protein 4)
- PTGDS (prostaglandin D2 synthase 21kDa (brain))
- SETD7 (SET domain containing lysine methyltransferase 7)
- LOC101748553 (olfactory receptor 14J1-like)
- ALKBH2 (alkB homolog 2, alpha-ketoglutarate dependent dioxygenase)
- TNS3 (tensin 3)
- SLC25A19 (solute carrier family 25 member 19)
- USP37 (ubiquitin specific peptidase 37)

Predicted targets, score 90 to 100 (5):
TXN, MIPOL1, LTBP1, PRKCE, CLK2

Transcript models since retired from RefSeq, score 80 or more (7):
XM_417306, XM_004946370, XM_004938112, XM_003640980, XM_015296290, XM_004946854, XM_015283720
